GOBP_NEGATIVE_REGULATION_OF_GLIOGENESIS
Mus musculus, MSigDB 2026.2.Mm, GO biological process

negative regulation of gliogenesis

Exact source: GO:0014014

Members (61):
- Abcc8 (ATP-binding cassette, sub-family C member 8)
- Adcyap1 (adenylate cyclase activating polypeptide 1)
- Ascl2 (achaete-scute family bHLH transcription factor 2)
- Atf5 (activating transcription factor 5)
- Atoh1 (atonal bHLH transcription factor 1)
- Bmp4 (bone morphogenetic protein 4)
- Cdkn2b (cyclin dependent kinase inhibitor 2B)
- Cers2 (ceramide synthase 2)
- Cntf (ciliary neurotrophic factor)
- Cntfr (ciliary neurotrophic factor receptor)
- Ctnnb1 (catenin beta 1)
- Cysltr2 (cysteinyl leukotriene receptor 2)
- Daam2 (dishevelled associated activator of morphogenesis 2)
- Dab1 (disabled 1)
- Dicer1 (dicer 1, ribonuclease type III)
- Dll3 (delta like canonical Notch ligand 3)
- Dlx1 (distal-less homeobox 1)
- Dlx2 (distal-less homeobox 2)
- Drd3 (dopamine receptor D3)
- Dusp10 (dual specificity phosphatase 10)
- F2 (coagulation factor II)
- Fas (Fas cell surface death receptor)
- Fgfr3 (fibroblast growth factor receptor 3)
- Gdpd2 (glycerophosphodiester phosphodiesterase domain containing 2)
- Gpr37l1 (G protein-coupled receptor 37-like 1)
- Hes1 (hes family bHLH transcription factor 1)
- Hes5 (hes family bHLH transcription factor 5)
- Hmga2 (high mobility group AT-hook 2)
- Id2 (inhibitor of DNA binding 2)
- Id4 (inhibitor of DNA binding 4)
- Idh2 (isocitrate dehydrogenase 2 (NADP+), mitochondrial)
- Kdm4a (lysine (K)-specific demethylase 4A)
- Ldlr (low density lipoprotein receptor)
- Lin28a (lin-28 homolog A)
- Lingo1 (leucine rich repeat and Ig domain containing 1)
- Mbd1 (methyl-CpG binding domain protein 1)
- Mecp2 (methyl CpG binding protein 2)
- Mfn2 (mitofusin 2)
- Mycn (Mycn proto-oncogene, bHLH transcription factor)
- Negr1 (neuronal growth regulator 1)
- Nf1 (neurofibromin 1)
- Nkx6-1 (NK6 homeobox 1)
- Nkx6-2 (NK6 homeobox 2)
- Nog (noggin)
- Notch1 (notch 1)
- Nr1d1 (nuclear receptor subfamily 1, group D, member 1)
- Nr2e1 (nuclear receptor subfamily 2, group E, member 1)
- Ntm (neurotrimin)
- Ntrk3 (neurotrophic tyrosine kinase, receptor, type 3)
- Opcml (opioid binding protein/cell adhesion molecule-like)
- Pitx3 (paired-like homeodomain transcription factor 3)
- Ptn (pleiotrophin)
- Rnf10 (ring finger protein 10)
- Sirt2 (sirtuin 2)
- Ski (ski proto-oncogene)
- Sox10 (SRY (sex determining region Y)-box 10)
- Sox11 (SRY (sex determining region Y)-box 11)
- Tert (telomerase reverse transcriptase)
- Tmem98 (transmembrane protein 98)
- Trem2 (triggering receptor expressed on myeloid cells 2)
- Tspo (translocator protein)
